TPD52L2
Homo sapiens, miEAA, miRTarBase mature

microRNAs (41):
hsa-miR-4747-5p, hsa-miR-3185, hsa-miR-3173-3p, hsa-miR-6770-5p, hsa-miR-1237-3p, hsa-miR-22-3p, hsa-miR-766-5p, hsa-miR-9500, hsa-miR-4441, hsa-miR-5702, hsa-let-7d-5p, hsa-miR-29b-3p, hsa-miR-580-3p, hsa-miR-211-3p, hsa-miR-765, hsa-miR-6754-5p, hsa-miR-1248, hsa-miR-26b-5p, hsa-miR-1253, hsa-miR-558, hsa-miR-122-5p, hsa-miR-1-3p, hsa-miR-920, hsa-miR-6726-5p, hsa-miR-6891-5p,
hsa-miR-657, hsa-let-7b-5p, hsa-miR-4270, hsa-miR-6868-3p, hsa-miR-5591-5p, hsa-miR-4300, hsa-miR-4679, hsa-miR-6858-3p, hsa-miR-5196-5p, hsa-miR-937-5p, hsa-miR-93-3p, hsa-miR-5197-3p, hsa-miR-124-3p, hsa-miR-3182, hsa-miR-4677-3p, hsa-miR-4533
